OXATOMIDE
Homo sapiens, Probes & Drugs

Targets (36):
- LEF: biochemical pActivity 5.9
- CHRM1 (cholinergic receptor muscarinic 1): biochemical pActivity 5.24
- ADRA1A (adrenoceptor alpha 1A): cellular pActivity 5.39
- CYP2C9 (cytochrome P450 family 2 subfamily C member 9): biochemical pActivity 5.1
- CHRM2 (cholinergic receptor muscarinic 2): cellular pActivity 5.18
- PKM (pyruvate kinase M1/2): biochemical pActivity 7.6
- AVPR1A (arginine vasopressin receptor 1A): biochemical pActivity 4.66
- ADRA2C (adrenoceptor alpha 2C): biochemical pActivity 6.05
- KCNH2 (potassium voltage-gated channel subfamily H member 2): biochemical pActivity 7.58
- BLM (BLM RecQ like helicase): biochemical pActivity 4.2
- CYP1A2 (cytochrome P450 family 1 subfamily A member 2): biochemical pActivity 4.6
- SLC6A4 (solute carrier family 6 member 4): biochemical pActivity 6.0
- P2RX7 (purinergic receptor P2X 7): cellular pActivity 6.08
- PMP22 (peripheral myelin protein 22): biochemical pActivity 4.07
- CHRM3 (cholinergic receptor muscarinic 3): biochemical pActivity 5.46
- HRH1 (histamine receptor H1): antagonist; biochemical pActivity 7.47; cellular pActivity 6.16; drug target
- OPRM1 (opioid receptor mu 1): biochemical pActivity 5.84
- MLNR (motilin receptor): biochemical pActivity 4.92
- CYP3A4 (cytochrome P450 family 3 subfamily A member 4): biochemical pActivity 4.8
- HIF1A (hypoxia inducible factor 1 subunit alpha): biochemical pActivity 4.8
- DRD2 (dopamine receptor D2): biochemical pActivity 6.48
- KMT2A (lysine methyltransferase 2A): biochemical pActivity 5.25
- SLC6A3 (solute carrier family 6 member 3): biochemical pActivity 6.05
- HTR2C (5-hydroxytryptamine receptor 2C): biochemical pActivity 5.77
- DRD3 (dopamine receptor D3): biochemical pActivity 6.89; cellular pActivity 7.2
- HTR2A (5-hydroxytryptamine receptor 2A): cellular pActivity 5.92
- ADORA3 (adenosine A3 receptor): biochemical pActivity 4.82
- FTL (ferritin light chain): biochemical pActivity 4.6
- OPRK1 (opioid receptor kappa 1): biochemical pActivity 4.89
- AGTR1 (angiotensin II receptor type 1): biochemical pActivity 4.77
- CYP2D6 (cytochrome P450 family 2 subfamily D member 6 (gene/pseudogene)): biochemical pActivity 6.1
- SLC6A2 (solute carrier family 6 member 2): biochemical pActivity 5.5
- GHSR (growth hormone secretagogue receptor): biochemical pActivity 5.06
- LMNA (lamin A/C): biochemical pActivity 4.65
- NR1I2 (nuclear receptor subfamily 1 group I member 2): biochemical pActivity 5.52; cellular pActivity 5.34
- MEN1 (menin 1): biochemical pActivity 5.25
